Gene list: MAP2K6
Species: Homo sapiens
Database: Harmonizome dataset PhosphoSitePlus Substrates of Kinases
Description: mitogen-activated protein kinase kinase 6. This gene encodes a member of the dual specificity protein kinase family, which functions as a mitogen-activated protein (MAP) kinase kinase. MAP kinases, also known as extracellular signal-regulated kinases (ERKs), act as an integration point for multiple biochemical signals. This protein phosphorylates and activates p38 MAP kinase in response to inflammatory cytokines or environmental stress. As an essential component of p38 MAP kinase mediated signal transduction pathway, this gene is involved in many cellular processes such as stress induced cell cycle arrest, transcription activation and apoptosis. [provided by RefSeq, Jul 2008] (NCBI Entrez Gene Database, 5608)
Link: http://www.ncbi.nlm.nih.gov/gene/5608
Set type: kinase
Association: substrate-kinase associations from low-throughput or high-throughput phosphoproteomics data
Measurement: association by data aggregation

Genes (5):
- MAPK14 (mitogen-activated protein kinase 14)
- MAPK12 (mitogen-activated protein kinase 12)
- HSF4 (heat shock transcription factor 4)
- PAK6 (p21 (RAC1) activated kinase 6)
- MAP2K6 (mitogen-activated protein kinase kinase 6)
